# NCOR1

Organism: Homo sapiens
Source: Harmonizome dataset NURSA Protein-Protein Interactions
Set type: interacting protein
Association: protein-protein associations by co-occurrence of proteins in complexes recovered using IP-MS
Measurement: protein complex by immuno-precipitation followed by mass spectrometry

nuclear receptor corepressor 1. This gene encodes a protein that mediates ligand-independent transcription repression of thyroid-hormone and retinoic-acid receptors by promoting chromatin condensation and preventing access of the transcription machinery. It is part of a complex which also includes histone deacetylases and transcriptional regulators similar to the yeast protein Sin3p. This gene is located between the Charcot-Marie-Tooth and Smith-Magenis syndrome critical regions on chromosome 17. Alternate splicing results in multiple transcript variants. Pseudogenes of this gene are found on chromosomes 17 and 20.[provided by RefSeq, Jun 2010] (NCBI Entrez Gene Database, 9611)

Genes (5):
GPS2, NCOR2, TBL1Y, TBL1XR1, HDAC3

Link: http://www.ncbi.nlm.nih.gov/gene/9611
